# abnormality of skin morphology

Organism: Homo sapiens
Source: Harmonizome dataset GWASdb SNP-Phenotype Associations
Set type: phenotype
Association: gene-phenotype associations by manual GWAS curation
Measurement: genetic association by data aggregation from genome-wide association and other genetic association studies

Any morphological abnormality of the skin. (Human Phenotype Ontology, HP_0011121)

Genes (104):
- MC1R (melanocortin 1 receptor)
- HERC2 (HECT and RLD domain containing E3 ubiquitin protein ligase 2)
- FANCA (FA complementation group A)
- IRF4 (interferon regulatory factor 4)
- OCA2 (OCA2 melanosomal transmembrane protein)
- AFG3L1P (AFG3 like matrix AAA peptidase subunit 1, pseudogene)
- SLC44A4 (solute carrier family 44 member 4)
- CTXN2 (cortexin 2)
- ZNF276 (zinc finger protein 276)
- DPEP1 (dipeptidase 1)
- TYR (tyrosinase)
- SPATA33 (spermatogenesis associated 33)
- SPIRE2 (spire type actin nucleation factor 2)
- CDK10 (cyclin dependent kinase 10)
- BTNL2 (butyrophilin like 2)
- CHMP1A (charged multivesicular body protein 1A)
- DUT (deoxyuridine triphosphatase)
- PRDM7 (PR/SET domain 7)
- LPP (LIM domain containing preferred translocation partner in lipoma)
- DBNDD1 (dysbindin domain containing 1)
- SLC12A1 (solute carrier family 12 member 1)
- SLC24A5 (solute carrier family 24 member 5)
- ATXN2 (ataxin 2)
- DDX39B (DExD-box helicase 39B)
- ANKRD11 (ankyrin repeat domain 11)
- C1QTNF6 (C1q and TNF related 6)
- RNASET2 (ribonuclease T2)
- POU5F1 (POU class 5 homeobox 1)
- RERE (arginine-glutamic acid dipeptide repeats)
- IKZF4 (IKAROS family zinc finger 4)
- SHC4 (SHC adaptor protein 4)
- IL2RA (interleukin 2 receptor subunit alpha)
- EIF6 (eukaryotic translation initiation factor 6)
- SPATA2L (spermatogenesis associated 2 like)
- CPNE7 (copine 7)
- SPG7 (SPG7 matrix AAA peptidase subunit, paraplegin)
- RPGRIP1L (RPGRIP1 like)
- UBASH3A (ubiquitin associated and SH3 domain containing A)
- NOTCH4 (notch receptor 4)
- HLA-DQA1 (major histocompatibility complex, class II, DQ alpha 1)
- TNXB (tenascin XB)
- CEP152 (centrosomal protein 152)
- AGPAT1 (1-acylglycerol-3-phosphate O-acyltransferase 1)
- BNC2 (basonuclin zinc finger protein 2)
- EGFL8 (EGF like domain multiple 8)
- RNF5 (ring finger protein 5)
- DRC4 (dynein regulatory complex subunit 4)
- ATP8B4 (ATPase phospholipid transporting 8B4 (putative))
- SLC1A2 (solute carrier family 1 member 2)
- GTF2H4 (general transcription factor IIH subunit 4)
- CCHCR1 (coiled-coil alpha-helical rod protein 1)
- SLC24A4 (solute carrier family 24 member 4)
- ZNF778 (zinc finger protein 778)
- ATAT1 (alpha tubulin acetyltransferase 1)
- MUCL3 (mucin like 3)
- GZMB (granzyme B)
- SEMA6D (semaphorin 6D)
- HCG22 (HLA complex group 22)
- PSORS1C3 (psoriasis susceptibility 1 candidate 3)
- TRIM15 (tripartite motif containing 15)
- TRIM31 (tripartite motif containing 31)
- CENPBD1P (CENPB DNA-binding domain containing 1, pseudogene)
- TG (thyroglobulin)
- BACH2 (BACH transcriptional regulator 2)
- CASP7 (caspase 7)
- TRIM26 (tripartite motif containing 26)
- NEU1 (neuraminidase 1)
- FOXP1 (forkhead box P1)
- TICAM1 (TIR domain containing adaptor molecule 1)
- SMOC2 (SPARC related modular calcium binding 2)
- APOE (apolipoprotein E)
- PSORS1C1 (psoriasis susceptibility 1 candidate 1)
- ZMIZ1 (zinc finger MIZ-type containing 1)
- SLC22A23 (solute carrier family 22 member 23)
- NXPH1 (neurexophilin 1)
- ATP8B1 (ATPase phospholipid transporting 8B1)
- NEK6 (NIMA related kinase 6)
- SH2B3 (SH2B adaptor protein 3)
- ICA1 (islet cell autoantigen 1)
- LGR4 (leucine rich repeat containing G protein-coupled receptor 4)
- ITLN2 (intelectin 2)
- TOMM40 (translocase of outer mitochondrial membrane 40)
- NTM (neurotrimin)
- UBE2E2 (ubiquitin conjugating enzyme E2 E2)
- CNTN4 (contactin 4)
- TNFRSF11A (TNF receptor superfamily member 11a)
- FBN1 (fibrillin 1)
- CIB4 (calcium and integrin binding family member 4)
- ST3GAL1 (ST3 beta-galactoside alpha-2,3-sialyltransferase 1)
- SRBD1 (S1 RNA binding domain 1)
- DOK6 (docking protein 6)
- PHLDB2 (pleckstrin homology like domain family B member 2)
- GABRB1 (gamma-aminobutyric acid type A receptor subunit beta1)
- DSC3 (desmocollin 3)
- CLYBL (citramalyl-CoA lyase)
- PRH1-PRR4 (PRH1-PRR4 readthrough)
- SORCS1 (sortilin related VPS10 domain containing receptor 1)
- DOCK4 (dedicator of cytokinesis 4)
- GHSR (growth hormone secretagogue receptor)
- CSMD1 (CUB and Sushi multiple domains 1)
- DIPK1C (divergent protein kinase domain 1C)
- NCS1 (neuronal calcium sensor 1)
- IFIH1 (interferon induced with helicase C domain 1)
- POLR1HASP (POLR1H antisense, pseudogene)

Link: http://jjwanglab.org/gwasdb/gwasdb2/gwasdb2/go_trait/HP:0011121
